PMC3924201 F1
Homo sapiens, Enrichr library PFOCR Pathways 2023

Study: PMC3924201
Set type: genes read from a pathway figure of a published paper
Resource: https://pfocr.wikipathways.org/

Genes (12):
NF2, AMOT, LAT, LATS2, CCN2, SCRIB, WTIP, SAV1, LATS1, MST1, AREG, PATJ
